Relations of Homo sapiens SH3GL3 in curated interaction databases, through Pathway Commons

SH3GL3 interacts with ACACA (IntAct/BioGRID) [PMID 31980649]; ADAM10 (IntAct/BioGRID) [PMID 31980649]; ADRA2A (IntAct/DIP) [PMID 25517094]; ADRB1 (BIND/HPRD) [PMID 10535961]; ADRB3 (IntAct/DIP) [PMID 25517094]; AKAP12 (IntAct/BioGRID) [PMID 31980649]; ALK (IntAct) [PMID 14968112]; ANKRD28 (IntAct/BioGRID) [PMID 31980649]; ANTKMT (IntAct/BioGRID/HPRD) [PMID 16169070]; ANXA5 (IntAct/BioGRID) [PMID 31980649]; ARHGAP8 (IntAct/BioGRID) [PMID 26186194, 28514442]; ARHGDIA (IntAct/BioGRID/HPRD) [PMID 16169070]; ARHGEF6 (IntAct/BioGRID) [PMID 21900206]; ASNS (IntAct/BioGRID) [PMID 31980649]; ATIC (IntAct/BioGRID) [PMID 31980649]; ATXN2 (IntAct/BioGRID/HPRD) [PMID 16115810, 16713569, 18602463]; BCAP31 (IntAct/BioGRID) [PMID 31980649]; BLVRB (IntAct/BioGRID) [PMID 31980649]; BMS1 (IntAct/BioGRID) [PMID 31980649]; BUB3 (IntAct/BioGRID) [PMID 31980649]; C11orf68 (IntAct/BioGRID/HPRD) [PMID 16169070]; C4orf17 (IntAct/BioGRID/HPRD) [PMID 16169070]; CALCOCO1 (IntAct/BioGRID/HPRD) [PMID 16169070]; CBL (BioGRID/HPRD) [PMID 11894096]; CBLC (IntAct/BioGRID) [PMID 21900206].
SH3GL3 interacts with CD101 (IntAct/BioGRID/HPRD) [PMID 16169070]; CHMP4C (BioGRID) [PMID 31586073]; CHRM4 (IntAct/DIP) [PMID 25517094]; CMPK1 (IntAct/BioGRID) [PMID 31980649]; CRIP1 (IntAct/BioGRID/HPRD) [PMID 16169070]; CSNK2A2 (BioGRID) [PMID 35271311]; CYCS (IntAct/BioGRID) [PMID 31980649]; DDX39A (BioGRID) [PMID 32393512]; DDX39B (IntAct/BioGRID) [PMID 31980649]; DECR1 (IntAct/BioGRID) [PMID 31980649]; DNAJC5 (IntAct/BioGRID) [PMID 29997244]; DNM1 (BIND/HPRD) [PMID 9238017, 11894096, 12477732]; DNM2 (IntAct) [PMID 25471590]; DNM3 (BioGRID) [PMID 18602463]; DPP7 (IntAct/BioGRID) [PMID 31980649]; DPPA4 (IntAct/BioGRID/HPRD) [PMID 16169070]; DPYSL4 (IntAct/BioGRID/HPRD) [PMID 16169070]; DRD3 (IntAct/DIP) [PMID 25517094]; DSP (IntAct/BioGRID) [PMID 31980649]; ECH1 (IntAct/BioGRID) [PMID 31980649]; EEF2 (IntAct/BioGRID) [PMID 31980649]; EGFL6 (IntAct/BioGRID/HPRD) [PMID 16169070]; EGFR (IntAct/BioGRID) [PMID 24658140, 25402006, 31980649]; EIF4A1 (IntAct/BioGRID) [PMID 31980649]; EIF4A2 (IntAct/BioGRID) [PMID 31980649].
SH3GL3 interacts with EIF5A (IntAct/BioGRID) [PMID 31980649]; EIF5AL1 (IntAct/BioGRID) [PMID 31980649]; EMD (IntAct/BioGRID/HPRD) [PMID 16169070]; FASLG (IntAct/BioGRID) [PMID 19807924]; FBXO32 (BioGRID) [PMID 27720640]; FSCN1 (IntAct/BioGRID) [PMID 31980649]; FYN (IntAct) [PMID 31413325]; G6PD (IntAct/BioGRID) [PMID 31980649]; GABBR2 (IntAct/BioGRID/HPRD) [PMID 16169070]; GART (IntAct/BioGRID) [PMID 31980649]; GLUD1 (IntAct/BioGRID) [PMID 31980649]; GLUD2 (IntAct/BioGRID) [PMID 31980649]; GOLT1B (BioGRID) [PMID 32296183]; HDGF (IntAct/BioGRID) [PMID 31980649]; HMGB1 (IntAct/BioGRID) [PMID 31980649]; HMGB1P1 (IntAct) [PMID 31980649]; HMGB2 (IntAct/BioGRID) [PMID 31980649]; HNRNPU (IntAct/BioGRID) [PMID 30021884]; HRH1 (IntAct/DIP) [PMID 25517094]; HSPB1 (IntAct/BioGRID) [PMID 31980649]; HSPE1 (IntAct/BioGRID) [PMID 31980649]; HSPH1 (IntAct/BioGRID) [PMID 31980649]; HTT (BIND/IntAct/BioGRID/HPRD) [PMID 9809064, 15383276, 16115810, 17161366]; ITCH (IntAct/BioGRID) [PMID 31980649]; ITGA3 (IntAct/BioGRID) [PMID 31980649].
SH3GL3 interacts with KRT9 (IntAct) [PMID 16169070]; LAMTOR1 (BioGRID) [PMID 34079125]; LONP1 (IntAct/BioGRID) [PMID 31980649]; LRRK2 (BioGRID) [PMID 22998870]; MAP4K3 (BioGRID) [PMID 32640226]; MAT2A (IntAct/BioGRID) [PMID 31980649]; MAT2B (IntAct/BioGRID) [PMID 31980649]; MEMO1 (IntAct/BioGRID) [PMID 31980649]; MRPL24 (IntAct/BioGRID) [PMID 31980649]; MRPL32 (IntAct/BioGRID) [PMID 31980649]; MRPS18A (IntAct/BioGRID) [PMID 31980649]; MTAP (IntAct/BioGRID) [PMID 31980649]; NCF1 (BioGRID) [PMID 28514442]; NCF1B (IntAct) [PMID 28514442]; NDUFB9 (IntAct/BioGRID/HPRD) [PMID 16169070]; NPM1 (IntAct) [PMID 14968112]; NUDT3 (BioGRID) [PMID 33961781]; OR2C1 (BioGRID) [PMID 31980649]; PAFAH1B3 (IntAct/BioGRID) [PMID 31980649]; PAICS (IntAct/BioGRID) [PMID 31980649]; PARK7 (IntAct/BioGRID) [PMID 31980649]; PARP1 (IntAct/BioGRID) [PMID 31980649]; PDCD6IP (HPRD) [PMID 12034747]; PIAS4 (BioGRID) [PMID 15383276]; PPHLN1 (IntAct/BioGRID) [PMID 31980649].
SH3GL3 interacts with PPP6R1 (IntAct/BioGRID) [PMID 31980649]; PPP6R3 (IntAct/BioGRID) [PMID 31980649]; PRKAR1A (IntAct/BioGRID) [PMID 31980649]; PRKCB (IntAct/BioGRID) [PMID 31980649]; PRKN (IntAct) [PMID 25471590]; PRPS1 (IntAct/BioGRID) [PMID 31980649]; PRR5-ARHGAP8 (BioGRID) [PMID 33961781]; PTPRO (IntAct/BioGRID) [PMID 21900206]; QTRT1 (IntAct/BioGRID/HPRD) [PMID 16169070]; RABAC1 (BioGRID) [PMID 32296183]; RAD23B (IntAct/BioGRID) [PMID 31980649]; RAPH1 (IntAct/DIP) [PMID 24076656, 25517094]; RBFOX1 (IntAct/BioGRID) [PMID 31980649]; RBFOX2 (IntAct/BioGRID) [PMID 31980649]; RBFOX3 (IntAct/BioGRID) [PMID 31980649]; RBM48 (HPRD) [PMID 15383276]; RCL1 (IntAct/BioGRID) [PMID 31980649]; RER1 (IntAct/BioGRID/HPRD) [PMID 16169070]; RNF43 (BioGRID) [PMID 34702444]; RNF8 (BioGRID) [PMID 32296183]; RNGTT (IntAct/BioGRID) [PMID 31980649]; RPL32 (IntAct/BioGRID) [PMID 31980649]; RPL35A (IntAct/BioGRID/HPRD) [PMID 16169070, 21900206]; RPL36A (IntAct/BioGRID) [PMID 31980649]; RPL36AL (IntAct/BioGRID) [PMID 31980649].
SH3GL3 interacts with S100A6 (IntAct/BioGRID) [PMID 31980649]; SCYL2 (IntAct/BioGRID) [PMID 31980649]; SEPTIN8 (IntAct/BioGRID) [PMID 21900206]; SH3D19 (HPRD) [PMID 14551139]; SH3GL1 (IntAct/BioGRID/HPRD) [PMID 16115810, 16169070, 21900206, 26186194, 28514442, 33961781 and 1 more]; SH3GL2 (IntAct/BioGRID/HPRD) [PMID 16115810, 21900206, 26186194, 28514442, 33961781]; SH3KBP1 (BIND/IntAct/BioGRID/HPRD) [PMID 11894096, 21900206]; SHANK3 (IntAct/BioGRID) [PMID 21653829]; SHC3 (IntAct/BioGRID) [PMID 21900206]; SNRPN (IntAct/BioGRID/HPRD) [PMID 16169070]; SNX24 (IntAct/HPRD) [PMID 16169070]; SPINDOC (IntAct/BioGRID) [PMID 31980649]; SPTAN1 (IntAct/BioGRID) [PMID 30021884]; STK38 (IntAct/BioGRID) [PMID 31980649]; SUN2 (IntAct/BioGRID) [PMID 31980649]; SYNJ1 (HPRD) [PMID 9238017]; TERF1 (IntAct/BioGRID/HPRD) [PMID 16169070]; THRAP3 (IntAct/BioGRID) [PMID 31980649]; TLE5 (IntAct/BioGRID/HPRD) [PMID 16169070]; TMEM120B (BioGRID) [PMID 32296183]; TMSB10 (IntAct/BioGRID) [PMID 31980649]; TNNT1 (IntAct/BioGRID) [PMID 21900206]; TOE1 (IntAct/BioGRID/HPRD) [PMID 16169070]; TUFM (IntAct/BioGRID) [PMID 31980649]; UBA1 (IntAct/BioGRID) [PMID 31980649].
SH3GL3 interacts with VARS1 (IntAct/BioGRID) [PMID 31980649]; VIM (BIND/IntAct/BioGRID/HPRD) [PMID 15383276]; WASL (HPRD) [PMID 12477732]; WDR33 (IntAct/BioGRID/HPRD) [PMID 16169070].
SH3GL3 is in a complex with CBL (CORUM) [PMID 11894096]; MET (CORUM) [PMID 11894096]; SH3KBP1 (CORUM) [PMID 11894096].